Organism: Mus musculus
Source: MSigDB 2026.2.Mm, Mammalian Phenotype Ontology

Members (42):
Abhd5 Ager Agtr2 Cav1 Ccdc154 Ccr2 Cd47 Cebpb Chad Clcn7 Ebf1 Hivep3 Htra1 Il20ra Il6st Inpp4b Itgb3 Lgals3 Lrp4 Lrrk1 Mir185 Mir338 Nos1 Npffr2 Npy2r
Pcdh7 Pgr Plcg2 Rab33b Sbno2 Selenow Sh3bp2 Snx10 Socs2 Sost Spp1 Thra Tmem64 Tnfrsf11a Tnfsf11 Xylt1 Zfp467

Gene list: MP_INCREASED_TRABECULAR_BONE_THICKNESS
thicker than normal bone with a lattice-like or spongy structure
Exact source: MP:0009347
